GO term: apical plasma membrane
Species: Homo sapiens
Database: Gene Ontology annotations
Description: The region of the plasma membrane located at the apical end of the cell.
Identifier: GO:0016324
Parent terms: is a plasma membrane region; part of apical part of cell
Child terms with annotated genes: brush border membrane (60); intracellular canaliculus (4); external side of apical plasma membrane (6); cytoplasmic side of apical plasma membrane (1); apical plasma membrane urothelial plaque (4); hinge region between urothelial plaques of apical plasma membrane (1)
Aspect: cellular component
Evidence codes: EXP inferred from experiment; IBA biological aspect of ancestor; IDA direct assay; IEA electronic annotation; IMP mutant phenotype; ISS sequence or structural similarity; NAS non-traceable author statement; TAS traceable author statement

Genes annotated directly (228):
- ABCB1 (ATP binding cassette subfamily B member 1): is active in, TAS (part of epithelial cell) PMID:31571164; IBA | located in, IDA (part of brain microvascular endothelial cell) PMID:16361082; IDA PMID:28408210; IDA (part of retinal pigment epithelial cell) PMID:31791063; IDA PMID:8898203; 1 more
- ABCB11: is active in, IBA | located in, IMP PMID:15791618; EXP PMID:22262466; ISS; IEA
- ABCB4: is active in, IBA | located in, IDA PMID:15258199; IDA PMID:19674157; EXP PMID:21820390; IDA PMID:24122873; 4 more
- ABCC1: located in, IDA (part of retinal pigment epithelial cell) PMID:31791063
- ABCC11: located in, IDA PMID:16359813; IEA
- ABCC2: is active in, IBA | located in, IDA PMID:10220572; IDA PMID:11093739; IDA (part of intestinal epithelial cell) PMID:17825285; IDA PMID:28408210; 1 more
- ABCC4: located in, IDA PMID:11856762; IDA (part of choroid plexus epithelial cell) PMID:25986174; IDA (part of retinal pigment epithelial cell) PMID:31791063; IEA
- ABCC5: located in, IDA PMID:15501592; IDA (part of retinal pigment epithelial cell) PMID:31791063; IEA
- ABCG2: is active in, IBA | located in, EXP PMID:19506252; TAS; ISS; ISS (part of choroid plexus epithelial cell); 1 more
- ABCG5: is active in, IBA | located in, IMP PMID:14504269; ISS; IEA
- ABCG8: located in, IMP PMID:14504269; ISS; IEA
- ACE2: located in, IDA (part of epithelial cell; part of duodenum) PMID:25534429; EXP PMID:33432184; IEA
- ACY3: located in, EXP PMID:19486448; IEA
- ADAM17: located in, IDA PMID:16034137
- ADGRG2: is active in, IDA PMID:29393851; IDA PMID:32314195 | located in, EXP PMID:12420295; EXP PMID:33303626; EXP PMID:34234254; ISS; 1 more
- AGER: located in, IDA (part of capillary endothelial cell; part of brain endothelium) PMID:26005850
- AJAP1: located in, EXP PMID:16707570; IEA
- AKAP7 (A-kinase anchoring protein 7): located in, IDA PMID:10613906; IEA
- AKR1A1: located in, ISS; IEA | part of, ISS
- AMN: is active in, IBA | located in, IDA (part of epithelial cell of proximal tubule) PMID:14576052; NAS PMID:14576052; IEA
- ANO1: located in, EXP PMID:15215166; EXP PMID:20056604; EXP PMID:22178883; EXP PMID:22946059; 5 more
- ANXA13: located in, EXP PMID:1530946; ISS; IEA
- AQP1: located in, IDA PMID:12766090; IDA PMID:12801959; IDA PMID:16133142; IDA PMID:17890385; 3 more
- AQP10: located in, IDA PMID:15221416; IEA
- AQP2 (aquaporin 2): is active in, IBA | located in, IDA PMID:15509592; IDA PMID:16928804; EXP PMID:7510718; ISS; 1 more
- AQP5: is active in, IBA | located in, IDA PMID:12801959; EXP PMID:23473857; IEA
- ARHGEF18: located in, EXP PMID:22006950; IEA
- ASIC5: is active in, ISS; IEA | located in, ISS; IEA
- ATP12A: located in, IDA PMID:16914892; IEA
- ATP1A1: located in, IDA (part of epithelial cell; part of prostate gland; part of epithelial cell; part of renal convoluted tubule) PMID:11193188; IEA
- ATP1B1: located in, IDA (part of epithelial cell; part of prostate gland) PMID:11193188; ISS; IEA
- ATP1B2: located in, IDA (part of epithelial cell; part of prostate gland) PMID:11193188; IEA
- ATP2B2: located in, EXP PMID:12624087; IEA
- ATP4A: located in, EXP PMID:24188822; IEA
- ATP6V0A4: located in, IDA PMID:10973252; IDA PMID:12649290; IDA PMID:15800125; IEA
- ATP6V0D2: located in, IDA PMID:15800125; IDA (part of renal intercalated cell) PMID:15800125
- ATP6V1B1: is active in, IBA | located in, IDA PMID:16769747; IDA PMID:16928804; IDA PMID:29993276; IEA
- ATP6V1B2: is active in, IBA | located in, IDA PMID:29993276; IEA
- ATP6V1E1: located in, EXP PMID:29993276; ISS; IEA
- ATP6V1G1: located in, EXP PMID:29993276; IEA
- ATP8B1: located in, IDA PMID:11682026; IDA PMID:20512993; IEA
- CA4: located in, IDA PMID:17409381
- CAV1: located in, IDA PMID:16904002
- CBLIF: located in, IDA PMID:8886952
- CD44: located in, IDA PMID:20962267
- CDHR2: located in, IDA PMID:12117771; IDA PMID:24725409; IEA
- CDHR5: located in, IDA PMID:24725409; IEA
- CEACAM1: located in, IDA PMID:10436421; ISS; IEA
- CEACAM5: located in, IDA PMID:10436421; IEA
- CEACAM6: located in, IDA PMID:10436421; IEA
- CEACAM7: located in, IDA PMID:10436421; IEA
- CFTR (CF transmembrane conductance regulator): is active in, IBA | located in, EXP PMID:12519745; EXP PMID:12529365; IDA PMID:12801959; EXP PMID:1284548; 12 more
- CLIC5: located in, EXP PMID:20335315; IEA
- CNKSR3 (CNKSR family member 3): located in, EXP PMID:22851176; IEA
- CNTFR: part of, IDA PMID:21912637
- CPO: located in, EXP PMID:21921028; IEA
- CRB1: located in, NAS PMID:28424578; ISS; IEA
- CRB2: located in, NAS PMID:26404741; ISS; IEA
- CRB3: is active in, IDA PMID:14718572; IEA | located in, EXP PMID:12527193; EXP PMID:12771187; NAS PMID:19625503; IEA
- CRIPTO: located in, IDA (part of kidney epithelial cell) PMID:17720976
- CTSK: located in, EXP PMID:11082042; IEA
- CUBN: located in, IDA (part of epithelial cell of proximal tubule) PMID:14576052; NAS PMID:14576052; ISS; IEA
- CYBRD1: located in, IDA PMID:12949720; IEA
- CYP4A11: located in, IDA (part of metanephric proximal tubule) PMID:10660572
- CYP4F2 (cytochrome P450 family 4 subfamily F member 2): located in, IDA (part of metanephric proximal tubule) PMID:10660572
- DLG1: located in, EXP PMID:12445884; IEA
- DPEP1 (dipeptidase 1): located in, EXP PMID:28413640; IEA
- DPP4: located in, EXP PMID:11773049; IDA PMID:15052268; IEA
- DSTYK: located in, IDA PMID:23862974; IEA
- DUOX1: located in, NAS PMID:10806195; EXP PMID:15210697; EXP PMID:34784249; IDA PMID:39126279; 1 more
- DUOX2: located in, EXP PMID:26301257; EXP PMID:34784249; IDA PMID:39126279; IEA
- DUOXA1: located in, EXP PMID:39126279; IEA
- DUOXA2: located in, EXP PMID:39126279; IEA
- ECRG4: located in, EXP PMID:21349154; IDA (part of choroid plexus epithelial cell) PMID:21349154; IEA
- ENPP3: located in, EXP PMID:15072822; IEA
- EPCAM: located in, IDA PMID:18025791
- EZR (ezrin): located in, IDA (part of intestinal epithelial cell) PMID:17825285; IDA (part of intestinal epithelial cell) PMID:22797597; IDA (part of intestinal epithelial cell; part of colonic mucosa) PMID:24862762; IEA
- FOLR1: located in, IDA (part of trophoblast cell) PMID:10787414; IEA
- GNAS: located in, EXP PMID:27120771; IEA
- GP2: is active in, IBA | located in, ISS; IEA | part of, IDA PMID:19907495
- GPIHBP1: located in, ISS; IEA; ISS PMID:20620994
- GPR143: is active in, IBA | located in, IDA PMID:18828673; IEA
- HPN: located in, EXP PMID:26673890; IEA
- HYAL2: located in, IDA (part of tracheal epithelial cell) PMID:20554532
- IL10RA: is active in, IDA PMID:22087322
- IL6R: located in, IDA PMID:16034137
- IQGAP1: located in, IDA PMID:35601831; IEA
- KCNK1: located in, EXP PMID:21964404; IEA
- KCNMA1: located in, IDA PMID:10840032
- KCNQ1: is active in, IEA | located in, ISS; IEA
- LCT: located in, EXP PMID:9593732; IEA
- LRP2 (LDL receptor related protein 2): is active in, IBA | located in, IDA PMID:23825075; EXP PMID:27798286; ISS; IEA
- LRRC15: is active in, IDA (part of pulmonary interstitial fibroblast) PMID:36228039; IDA PMID:36735681; IDA (part of pulmonary interstitial fibroblast) PMID:36757924
- MAL: is active in, IBA; IEA | located in, TAS PMID:10739088; IDA PMID:22895261
- MARVELD2: is active in, IBA | located in, IDA PMID:23073616
- MGAM (maltase-glucoamylase): located in, IDA PMID:3143729; IEA
- MPP3: located in, EXP PMID:16519681; ISS; IEA
- MSN: located in, IDA (part of intestinal epithelial cell; part of colonic mucosa) PMID:24862762; IDA (part of ependyma; part of ependymal cell; part of brain) PMID:25775275; ISS; IEA
- MUC13: located in, IDA (part of epithelial cell) PMID:11278439; IEA
- MUC17: is active in, IBA | located in, IDA (part of enterocyte of epithelium of small intestine) PMID:17990980
- MYO1A: located in, IMP PMID:40174224; IEA
- NEDD4L (NEDD4 like E3 ubiquitin protein ligase): is active in, IDA (part of epithelial cell) PMID:18174164
- NHERF1: is active in, IBA | located in, IDA (part of intestinal epithelial cell) PMID:22855531; IDA (part of intestinal epithelial cell; part of colonic mucosa) PMID:24862762; IDA (part of ependyma; part of ependymal cell; part of brain) PMID:25775275; IEA
- NOD1: located in, EXP PMID:19043560; IEA
- NRG1: located in, IDA PMID:12646923
- OSMR: part of, IDA PMID:21912637
- P2RX2: located in, IDA PMID:23345450
- PALS1: located in, EXP PMID:15914641; EXP PMID:16519681; NAS PMID:19625503; EXP PMID:25385611; 3 more
- PATJ: located in, EXP PMID:11964389; NAS PMID:19625503; NAS PMID:26404741; NAS PMID:28424578; 2 more
- PDPN: is active in, IBA | located in, IDA PMID:20962267; IEA
- PFKM: located in, IDA PMID:12649290
- PKHD1: located in, IDA PMID:16243292; ISS; IEA
- PLD1: located in, IDA (part of intestinal epithelial cell) PMID:22797597
- PLPP1: located in, IDA PMID:14527693; IEA
- PTEN: located in, IMP (part of intestinal epithelial cell; existence overlaps establishment of epithelial cell apical/basal polarity; existence overlaps gland morphogenesis; part of intestinal gland) PMID:24862762
- RAPGEF2 (Rap guanine nucleotide exchange factor 2): is active in, IBA | located in, IDA (part of intestinal epithelial cell) PMID:22797597; IEA
- RAPGEF6: is active in, IBA | located in, IDA (part of intestinal epithelial cell) PMID:22797597; IEA
- RDX: located in, IDA (part of intestinal epithelial cell) PMID:17825285; IEA
- RHCG: is active in, IBA | located in, IDA PMID:16928804; IDA PMID:18032481; IEA
- SCNN1A: is active in, IDA PMID:18174164 | located in, IDA PMID:22207244; IDA PMID:28130590; IEA
- SCNN1B (sodium channel epithelial 1 subunit beta): is active in, IDA PMID:18174164 | located in, EXP PMID:7762608; ISS; IEA
- SCNN1D (sodium channel epithelial 1 subunit delta): is active in, IDA PMID:19520916 | located in, EXP PMID:19520916; IEA
- SCNN1G: is active in, IDA PMID:18174164 | located in, EXP PMID:24124190; ISS; IEA
- SEPTIN7: colocalizes with, ISS
- SHROOM2: is active in, IBA | located in, ISS; IEA; ISS PMID:16684770
- SIPA1L3: located in, EXP PMID:26231217; IEA
- SLC11A2: located in, EXP PMID:12475959; IDA PMID:12475959; IDA PMID:15792797; IDA PMID:15880641; 1 more
- SLC12A1: is active in, IDA PMID:21321328; IBA | located in, ISS; IEA
- SLC12A2: is active in, IBA | located in, IDA (part of colon epithelial cell; part of base of crypt of Lieberkuhn of large intestine; part of crypt of Lieberkuhn of colon) PMID:17478539
- SLC12A3: is active in, IBA | located in, IDA PMID:21397062; ISS; IEA
- SLC13A2: located in, IDA PMID:27927654; IEA
- SLC14A2: located in, IDA PMID:17702749; IEA
- SLC15A1: is active in, IBA | located in, IDA PMID:28408210; ISS (part of intestine); IEA
- SLC15A2: is active in, IBA | located in, ISS (part of choroid plexus epithelial cell; part of brain; part of kidney); ISS; IEA
- SLC16A1 (solute carrier family 16 member 1): located in, IDA PMID:15901598; IDA (part of epithelial cell) PMID:26854723; IDA (part of retinal pigment epithelial cell) PMID:31678436; IDA (part of retinal pigment epithelial cell) PMID:31791063; 2 more
- SLC16A2: located in, IDA (part of choroid plexus epithelial cell) PMID:18687783; IEA
- SLC16A3: located in, IDA (part of retinal pigment epithelial cell) PMID:31791063
- SLC16A8: located in, IDA (part of retinal pigment epithelial cell) PMID:31791063
- SLC17A1: is active in, IBA | located in, IDA PMID:25252215; IDA PMID:27906618; IEA
- SLC17A3: is active in, IBA | located in, IDA PMID:20810651
- SLC17A4: is active in, IBA | located in, EXP PMID:22460716; IEA
- SLC19A1: is active in, IBA | located in, IDA (part of retinal pigment epithelial cell) PMID:10787414; IDA (part of retinal pigment epithelial cell) PMID:31791063; ISS (part of epithelial cell; part of jejunum; part of mucosa; part of colon; part of choroid plexus epithelial cell); ISS (part of choroid plexus epithelial cell); 1 more
- SLC1A1: is active in, IEA | located in, IDA PMID:21123949; IEA
- SLC22A1: located in, IDA PMID:15817714; IDA PMID:19536068; IDA (part of brain microvascular endothelial cell) PMID:20477935; IDA PMID:23680637; 2 more
- SLC22A11: located in, IDA PMID:15037815; IEA
- SLC22A12 (solute carrier family 22 member 12): located in, IDA PMID:12024214; EXP PMID:22194875; EXP PMID:35144162; EXP PMID:35462902; 1 more
- SLC22A13: located in, IDA PMID:18411268; EXP PMID:31780526; EXP PMID:35144162; EXP PMID:35462902; 1 more
- SLC22A2: located in, IDA PMID:15817714; IDA (part of brain microvascular endothelial cell) PMID:20477935; EXP PMID:9260930; IEA
- SLC22A3: located in, IDA PMID:15817714; IDA PMID:16263091; IEA
- SLC22A4: located in, IDA PMID:18641280; IDA PMID:20601551; IEA
- SLC22A5: is active in, IDA (part of colon epithelial cell) PMID:18005709 | located in, EXP PMID:10966938; IDA PMID:17274673; IDA PMID:18641280; IDA (part of intestinal epithelial cell) PMID:20722056; 1 more
- SLC22A7: located in, IDA PMID:25904762; IEA
- SLC22A8: located in, IDA (part of retinal pigment epithelial cell) PMID:31791063; IEA; ISS (part of choroid plexus epithelial cell) PMID:18619525
- SLC23A1 (solute carrier family 23 member 1): is active in, IBA | located in, IDA PMID:15993839; IDA PMID:18094143; IDA PMID:18247577; IDA PMID:18417304; 1 more
- SLC23A2 (solute carrier family 23 member 2): is active in, IBA | located in, IDA PMID:18417304
- SLC24A4: is active in, ISS (part of ameloblast; part of tooth enamel organ); IEA | located in, ISS (part of ameloblast)
- SLC26A3: located in, EXP PMID:22159084; IEA
- SLC26A4: located in, IDA PMID:11274445; IDA PMID:16928804; IDA PMID:35601831; ISS; 1 more
- SLC26A6: located in, IDA PMID:11087667; IDA PMID:20501439; IEA
- SLC26A7: located in, IDA PMID:31372509; IEA
- SLC26A9: located in, IDA PMID:20658517
- SLC28A1: located in, IDA PMID:21998139; IEA
- SLC29A1: located in, IDA PMID:12527552; IEA
- SLC29A2: located in, IDA PMID:23639800; IEA
- SLC29A4: located in, IDA PMID:17018840; IDA (part of choroid plexus epithelial cell) PMID:23255610; IDA PMID:23255610; IDA (part of brain microvascular endothelial cell) PMID:26376205; 1 more
- SLC2A1: is active in, IBA | located in, IDA (part of retinal pigment epithelial cell) PMID:31678436; IDA (part of retinal pigment epithelial cell) PMID:31791063; ISS (part of vasculature of brain; part of brain microvascular endothelial cell); IEA; 1 more
- SLC2A2: located in, ISS (part of hypothalamus); IEA
- SLC2A7: located in, EXP PMID:29548810; IEA
- SLC2A9: located in, EXP PMID:24409316; IEA
- SLC30A5: located in, EXP PMID:11937503; IDA PMID:11937503; IEA
- SLC34A1: is active in, IBA | located in, IDA PMID:26047794; IEA
- SLC34A2: is active in, IBA | located in, IDA PMID:15970207; ISS (part of ameloblast); ISS; IEA
- SLC34A3: is active in, IBA | located in, ISS; IEA; ISS PMID:11880379
- SLC36A1: located in, EXP PMID:12527723; IEA
- SLC38A3: located in, ISS (part of choroid plexus epithelial cell); IEA
- SLC39A10: located in, IDA PMID:30520657; IEA
- SLC39A14 (solute carrier family 39 member 14): located in, IDA PMID:31699897; IEA
- SLC39A8: located in, IDA PMID:31699897; IEA
- SLC3A1: is active in, IEA | located in, ISS; IEA
- SLC3A2: is active in, IBA | located in, EXP PMID:11742812; IDA (part of retinal pigment epithelial cell) PMID:31791063; ISS (part of brain microvascular endothelial cell); IEA
- SLC43A1: located in, IDA (has target end location podocyte foot) PMID:19443642; IEA
- SLC44A4: located in, IDA PMID:24379411; IEA
- SLC46A1: located in, EXP PMID:16143108; EXP PMID:17129779; IDA PMID:17475902; IDA (part of duodenum) PMID:19762432; 2 more
- SLC47A1: located in, IDA PMID:16330770; IDA (part of retinal pigment epithelial cell) PMID:31791063; IEA
- SLC47A2: located in, EXP PMID:16807400; EXP PMID:21419862; IEA
- SLC4A11: located in, IDA (part of choroid plexus epithelial cell; part of choroid plexus epithelium; part of capillary endothelial cell; part of choroid plexus) PMID:17715183
- SLC4A2: is active in, IBA | located in, EXP PMID:15184086; IEA
- SLC4A5: located in, IDA (part of renal medulla collecting duct; part of kidney collecting duct cell) PMID:17715183; IDA PMID:26447209; IEA
- SLC4A8: located in, EXP PMID:17715183; IEA
- SLC52A3: located in, EXP PMID:20463145; IDA PMID:21854757; IDA PMID:24264046; IEA
- SLC5A1 (solute carrier family 5 member 1): is active in, IBA | located in, IDA (part of epithelial cell of large intestine) PMID:12773314; EXP PMID:26945065; ISS (part of brain microvascular endothelial cell; part of brain); ISS; 1 more
- SLC5A12: located in, IDA PMID:17692818; IEA
- SLC5A6: located in, IDA PMID:19211916; IEA; ISS (part of brain microvascular endothelial cell; part of endothelial blood brain barrier) PMID:25809983
- SLC5A8: located in, IDA PMID:12107270; EXP PMID:15001644; IDA PMID:17245649; IEA
- SLC67A1: located in, IDA (part of renal glomerulus; part of proximal tubule) PMID:9744804; IEA
- SLC6A19: located in, IDA PMID:18424768; IEA
- SLC6A20: is active in, IBA | located in, IDA (part of epithelial cell; part of duodenum) PMID:25534429; ISS; IEA
- SLC6A6: located in, IDA (part of retinal pigment epithelial cell) PMID:31791063
- SLC6A8: located in, IDA PMID:12433955; IEA
- SLC6A9: located in, IDA (part of intestinal villus of ileum; part of enterocyte) PMID:11159884
- SLC7A1: located in, IDA (part of retinal pigment epithelial cell) PMID:31791063; ISS (part of retinal blood vessel endothelial cell); ISS (part of brain microvascular endothelial cell)
- SLC7A13: is active in, IEA | located in, ISS; IEA
- SLC7A5: located in, IDA PMID:11742812; IDA (part of retinal pigment epithelial cell) PMID:31791063; ISS (part of brain microvascular endothelial cell); IEA
- SLC7A8: located in, ISS (part of choroid plexus epithelial cell); IEA
- SLC7A9: located in, EXP PMID:12167606; IDA PMID:16609684; IEA
- SLC9A2: located in, EXP PMID:8772498; IEA
- SLC9A3: located in, EXP PMID:19088451; EXP PMID:26358773; ISS; IEA
- SLC9A8: located in, IDA PMID:34288721; IEA
- SLCO1A2: located in, TAS
- SLCO2B1: is active in, IBA | located in, IDA (part of enterocyte of epithelium of small intestine) PMID:12724351; EXP PMID:28408210; IEA; ISS (part of choroid plexus epithelial cell) PMID:18619525
- SLCO3A1: located in, EXP PMID:16971491; EXP PMID:36120371; IDA PMID:36120371; IEA
- SORBS2: located in, EXP PMID:18559503; IEA
- SPEF1: located in, IDA PMID:31473225; ISS; IEA
- STK26: located in, IDA (part of intestinal epithelial cell) PMID:22797597
- STX3: located in, IDA PMID:16339081; EXP PMID:24726755; IEA
- TCIRG1: is active in, IBA | located in, IDA PMID:15800125
- TEK: located in, IDA (part of blood vessel endothelial cell) PMID:19424712
- TF: located in, IDA PMID:11208127
- THY1: located in, IDA (part of bronchial epithelial cell) PMID:14757759
- TLR9: located in, IDA (part of intestinal epithelial cell) PMID:17128265
- TMEM174: located in, EXP PMID:35459732; IEA
- TNIK: located in, IDA (part of intestinal epithelial cell) PMID:22797597
- TRPM6 (transient receptor potential cation channel subfamily M member 6): is active in, IBA | located in, IDA PMID:14576148; IEA
- TRPV4: located in, EXP PMID:18695040; EXP PMID:18826956; IEA
- TRPV5: located in, EXP PMID:18768590; ISS; IEA
- UMOD: is active in, IBA | located in, IDA PMID:18025791; IDA PMID:20798515; EXP PMID:22776760; EXP PMID:23988501; 3 more
- USH2A: located in, TAS (part of epithelial cell of small intestine) PMID:31644917; IEA
- WDPCP (WD repeat containing planar cell polarity effector): colocalizes with, ISS

Genes annotated directly: located in, IEA (78):
A0AAG2SWV4, A0ABB0MV19, ADRB2, AMOTL1, AMOTL2, ASPM, ATP6V1A, BLTP1, C1QTNF5, CA12, CA14, CASR, CD36, CD9, CDC50A, CDH2, CEACAM20, CHRNA7, CIB1, CLCA4, CLDN1, CLDN25, CLDN4, CLDND1, CSPG4,
CYBA, DCXR, DDR2, DSG1, EPS15, ERBB2, ERBB3, F2RL2, FN1, FZD6, GM2A, GNAT1, GNAT3, HIP1R, HSP90AA1, HVCN1, IGFBP2, ITGB3, ITPK1, KCNB1, KCNK2, LHFPL5, MFRP, MLC1, MPDZ,
MUC20, MYO7A, NHS, NPC1L1, OTOA, P2RY1, PAPPA2, PDE4D, PDZK1IP1, PRKAA1, PRKCI, PRKCZ, PRKG2, PTPRH, RRH, S100G, SI, SLC1A5, SLC9A1, SPTBN2, STC1, STK39, STXBP2, STXBP3, TRPA1,
UPK1A, UPK1B, UPK3A

Genes annotated directly: is active in, IBA (23):
SLC12A8 PARD6A MALL MARVELD1 PARD6G NHERF4 SLC12A7 KIAA1614 SLC12A9 SLC12A6 CMTM8 OCEL1 PARD3B RAB27A PARD3 ABCB5 SLC17A5 PDZK1P1 MIP SLC2A13 SHROOM1 SLC12A5 SLC12A4

Genes annotated directly: located in, ISS; IEA (61):
- ADCY8 (adenylate cyclase 8)
- AHCYL1 (adenosylhomocysteinase like 1)
- AJM1 (apical junction component 1 homolog)
- ANK2 (ankyrin 2)
- ANXA1 (annexin A1)
- AQP8 (aquaporin 8)
- ATP1B3 (ATPase Na+/K+ transporting subunit beta 3)
- ATP4B (ATPase H+/K+ transporting subunit beta)
- CD300LG (CD300 molecule like family member g)
- CFAP126 (cilia and flagella associated protein 126)
- CTSB (cathepsin B)
- CTSL (cathepsin L)
- DLL1 (delta like canonical Notch ligand 1)
- DRAM2 (DNA damage regulated autophagy modulator 2)
- EMP2 (epithelial membrane protein 2)
- ENPEP (glutamyl aminopeptidase)
- FXYD1 (FXYD domain containing ion transport regulator 1)
- FZD3 (frizzled class receptor 3)
- GABRP (gamma-aminobutyric acid type A receptor subunit pi)
- GJA1 (gap junction protein alpha 1)
- IGSF5 (immunoglobulin superfamily member 5)
- JAG1 (jagged canonical Notch ligand 1)
- KCNC2 (potassium voltage-gated channel subfamily C member 2)
- KCNE1 (potassium voltage-gated channel subfamily E regulatory subunit 1)
- KCNE2 (potassium voltage-gated channel subfamily E regulatory subunit 2)
- KL (klotho)
- MREG (melanoregulin)
- MTCL1 (microtubule crosslinking factor 1)
- NAALADL1 (N-acetylated alpha-linked acidic dipeptidase like 1)
- NOTCH1 (notch receptor 1)
- OTOG (otogelin)
- PALM2AKAP2 (PALM2 and AKAP2 fusion)
- PLB1 (phospholipase B1)
- PTPRO (protein tyrosine phosphatase receptor type O)
- PTPRQ (protein tyrosine phosphatase receptor type Q)
- RAB17 (RAB17, member RAS oncogene family)
- RAB18 (RAB18, member RAS oncogene family)
- RIPOR2 (RHO family interacting cell polarization regulator 2)
- SAPCD2 (suppressor APC domain containing 2)
- SHANK2 (SH3 and multiple ankyrin repeat domains 2)
- SLC13A1 (solute carrier family 13 member 1)
- SLC20A2 (solute carrier family 20 member 2)
- SLC26A11 (solute carrier family 26 member 11)
- SLC26A2 (solute carrier family 26 member 2)
- SLC2A5 (solute carrier family 2 member 5)
- SLC30A6 (solute carrier family 30 member 6)
- SLC39A3 (solute carrier family 39 member 3)
- SLC39A4 (solute carrier family 39 member 4)
- SLC39A6 (solute carrier family 39 member 6)
- SLC4A10 (solute carrier family 4 member 10)
- SLC5A10 (solute carrier family 5 member 10)
- SLC5A11 (solute carrier family 5 member 11)
- SLC5A2 (solute carrier family 5 member 2)
- SLC5A3 (solute carrier family 5 member 3)
- SLC60A2 (solute carrier family 60 member 2)
- SLC6A14 (solute carrier family 6 member 14)
- SLC6A18 (solute carrier family 6 member 18)
- SLC9A4 (solute carrier family 9 member A4)
- SLC9B2 (solute carrier family 9 member B2)
- VANGL2 (VANGL planar cell polarity protein 2)
- ZMYND10 (zinc finger MYND-type containing 10)

Genes annotated directly: is active in, IBA | located in, IEA (13):
SLC10A2, MAL2, TMEM235, HAX1, PDZK1, NHERF2, PROM2, RAB27B, OCLN, PARD6B, PROM1, MUC1, KNCN

Genes annotated directly: is active in, IBA | located in, ISS; IEA (10):
SLC31A1, SLC17A2, SHROOM3, PLET1, BST2, PODXL, SLC4A7, TMEM114, SHROOM4, PLLP

Genes annotated directly: located in, ISS (6):
- CD34 (CD34 molecule)
- CYP4F12 (cytochrome P450 family 4 subfamily F member 12)
- LMO7 (LIM domain 7)
- MTDH (metadherin)
- PDGFRB (platelet derived growth factor receptor beta)
- PTH1R (parathyroid hormone 1 receptor)

Shown not to apply (2):
- FLOT1 (flotillin 1): located in, IDA PMID:23983584
- FLOT2 (flotillin 2): located in, IDA PMID:23983584

Complexes and other annotated entities (4):
- CRUMBS3-PALS1-PATJ cell polarity complex: located in, NAS PMID:19625503
- Cubam cobalamin uptake receptor complex: located in, NAS PMID:14576052
- CRUMBS2-PALS1-PATJ cell polarity complex: located in, NAS PMID:26404741
- CRUMBS1-PALS1-PATJ cell polarity complex: located in, NAS PMID:28424578

Further genes annotated to more specific terms (19):
B4GALT1, C2CD2L, CLTRN, DRD5, GNA12, GNA13, ITLN1, KCNA5, LIMA1, MTTP, PEX19, PLD2, SLC27A4, SLC28A2, SLC28A3, SLC38A1, SLC75A1, SLC7A11, UPK2
